microRNA set: ceramide catabolic process (GO:0046514)
Species: Mus musculus
Database: miEAA, GO Annotations indirect mature

microRNAs (31):
- mmu-miR-136-5p
- mmu-miR-665-3p
- mmu-miR-10b-5p
- mmu-miR-466d-5p
- mmu-miR-339-5p
- mmu-miR-706
- mmu-miR-10a-5p
- mmu-miR-466k
- mmu-miR-709
- mmu-miR-466l-5p
- mmu-miR-9-5p
- mmu-miR-466i-5p
- mmu-miR-1195
- mmu-miR-466p-5p
- mmu-miR-362-5p
- mmu-miR-380-5p
- mmu-miR-466e-5p
- mmu-miR-1192
- mmu-miR-340-5p
- mmu-miR-466a-5p
- mmu-miR-3082-5p
- mmu-miR-133a-3p
- mmu-miR-1187
- mmu-miR-5135
- mmu-miR-3066-5p
- mmu-miR-133b-3p
- mmu-miR-804
- mmu-miR-495-3p
- mmu-miR-1199-5p
- mmu-miR-3089-5p
- mmu-miR-298-5p
